Organism: Caenorhabditis elegans
Source: Gene Ontology annotations
Aspect: biological process
Evidence codes: IBA biological aspect of ancestor; IEA electronic annotation; IMP mutant phenotype

Genes annotated directly (3):
- klf-1 (Kruppel-like factor 1): involved in, IMP PMID:31346165
- nhr-176 (Nuclear hormone receptor family nhr-176): involved in, IMP PMID:23922869; IMP PMID:25406993
- ahr-1 (Aryl hydrocarbon receptor protein 1): involved in, IEA

Genes annotated directly: involved in, IBA (40):
cyp-23A1, cyp-33A1, cyp-33B1, cyp-33C1, cyp-33C11, cyp-33C12, cyp-33C2, cyp-33C3, cyp-33C4, cyp-33C5, cyp-33C6, cyp-33C7, cyp-33C8, cyp-33C9, cyp-33D1, cyp-33D3, cyp-33E1, cyp-33E2, cyp-33E3, cyp-34A1, cyp-34A10, cyp-34A2, cyp-34A5, cyp-34A6, cyp-34A7,
cyp-34A8, cyp-34A9, cyp-35A1, cyp-35A2, cyp-35A3, cyp-35A4, cyp-35A5, cyp-35B1, cyp-35B2, cyp-35B3, cyp-35C1, cyp-35D1, cyp-36A1, dach-1, daf-9

GO term: xenobiotic metabolic process
The chemical reactions and pathways involving a xenobiotic compound, a compound foreign to the organism exposed to it. It may be synthesized by another organism (like ampicilin) or it can be a synthetic chemical.
Identifier: GO:0006805
Synonyms: xenobiotic metabolism
Parent terms: is a metabolic process; part of cellular response to xenobiotic stimulus
